p53 pathway
Mus musculus, NCI-Nature Pathway Interaction Database, Enrichment Map gene sets

Note: members projected from human orthologs

Genes (55):
Abl1 Akt1 Atm Ccna2 Ccng1 Cdk2 Cdkn2a Chek1 Chek2 Cop1 Crebbp Cse1l Csnk1a1 Csnk1d Csnk1e Csnk1g1 Csnk1g2 Csnk1g3 Daxx Dyrk2 E4f1 Ep300 Fbxo11 Gsk3b Hipk2
Huwe1 Kat2b Kat5 Kat8 Kmt5a Mapk14 Mapk8 Mapk9 Mdm2 Mdm4 Nedd8 Pin1 Ppm1d Ppp1r13l Ppp2ca Prkcd Prmt5 Ptpa Rchy1 Rpl11 Rpl23 Setd7 Skp2 Smyd2 Trim28
Trp53 Ttc5 Ube2d1 Usp7 Yy1
